GO term: cyclic threonylcarbamoyladenosine biosynthetic process
Species: Escherichia coli K-12
Database: Gene Ontology annotations
Description: The chemical reactions and pathways resulting in the formation of cyclic threonylcarbamoyladenosine, a modified nucleoside found in some tRNA molecules.
Identifier: GO:0061504
Parent terms: is a tRNA modification
Aspect: biological process
Evidence codes: IBA biological aspect of ancestor; IMP mutant phenotype

Genes annotated directly (2):
- csdE (sulfur acceptor protein CsdE): acts upstream of or within, IMP PMID:23242255 | involved in, IBA
- tcdA (tRNA threonylcarbamoyladenosine dehydratase): acts upstream of or within, IMP PMID:23242255 | involved in, IBA
